Organism: Mus musculus
Source: singleCellBase
Tissue: Muller glia

Markers, PMID 33004674 (4):
- Hba-a1 (hemoglobin alpha, adult chain 1)
- Hba-a2 (hemoglobin alpha, adult chain 2)
- Hbb-bs (hemoglobin, beta adult s chain)
- Hbb-bt (hemoglobin, beta adult t chain)

Cell type: Reticulocytes, Muller glia
Papers: Gene regulatory networks controlling vertebrate retinal regeneration
